Gene list: PMC7668098-pnas.2011884117.sd12.xlsx-upregulated DE genes-Glu RNA Rh-up-DE Genes
Species: Homo sapiens
Database: Enrichr library Rummagene signatures
Study: PMC7668098
Set type: gene sets mined from supplementary tables of open-access papers
Resource: https://rummagene.com/

Labelled up (790):
ABCA8, ABCC10, ABCC2, ABCD1, ABCG2, ABO, ACADL, ACP2, ACSF3, ACTN1, ACTR5, ADA, ADAM18, ADAM8, ADAM9, ADAMTS12, ADAMTS15, ADAMTS16, ADAMTSL3, ADAMTSL4, ADCY10, ADGRF3, ADGRG6, ADGRV1, ADRB2,
ADSS1, AEBP1, AFAP1L1, AGBL1, AGBL2, AGTRAP, AHNAK, AIM2, AIRE, AK8, ALDH1A1, ALG5, ALG8, ALPK3, ANGEL2, ANGPTL6, ANKDD1B, ANKFN1, ANKMY1, ANKRD23, ANKRD31, ANKRD35, ANKZF1, ANO2, ANTXR1,
ANXA3, AOPEP, APBB1IP, APRT, ARAP3, ARHGAP6, ARID3C, ARL9, ARMH1, ASRGL1, ATG9B, ATP4A, ATP8B3, BBOF1, BEND4, BHMT2, BLM, BMP1, BMP6, BNIP2, BORA, BORCS7, BPIFC, BRCA1, BRDT,
BST1, BTG3, BTG4, C1QTNF2, C1S, CABP5, CACNA1F, CACNA1H, CALCOCO2, CAPN11, CAPN12, CARD6, CARMIL2, CATIP, CAV1, CBY1, CC2D2A, CC2D2B, CCDC122, CCDC127, CCDC141, CCDC15, CCDC157, CCDC17, CCDC178,
CCDC60, CCDC77, CCDC83, CCDC88B, CCL25, CCND1, CCNE2, CCNG1, CCNH, CCNJL, CCT6B, CD276, CD4, CD53, CD8B, CD8B2, CDC25A, CDC73, CDCP1, CDH26, CDK15, CDK2, CDKN1A, CENPK, CENPM,
CEP104, CEP162, CEP57L1, CEP70, CERCAM, CFAP157, CFAP20DC, CFAP210, CFAP418, CFAP43, CFAP53, CFAP58, CFAP68, CFI, CHAC2, CHCHD4, CHID1, CHRDL2, CHUK, CIBAR2, CKAP2L, CKMT1A, CKMT1B, CLGN, CLP1,
CMKLR1, CMTM6, CNGA3, CNOT10, CNTN6, COL13A1, COL15A1, COL25A1, COL4A2, COL6A2, COL8A1, COQ4, COQ8B, COX18, CPD, CPSF1, CPSF3, CRACR2A, CREB3L3, CRIP3, CSDC2, CSRP2, CTNNAL1, CTSK, CTSS,
CYBA, CYP2J2, CYP39A1, DAAM2, DACT2, DCAF8, DCDC2B, DCUN1D2, DCUN1D3, DDR1, DDR2, DENND1C, DEUP1, DHODH, DHRS7B, DHX35, DNAH3, DNAH8, DNAI7, DNAJB13, DNAJB5, DPH1, DQX1, DSC3, DSG2,
DTHD1, DUSP18, DYDC1, DYNC2I2, DYRK4, EBI3, ECI1, EEF1AKMT1, EFEMP1, EFEMP2, EFNA1, EGLN3, EIF2B2, EME1, EMILIN1, EMILIN2, ENDOU, EOGT, EPAS1, EPSTI1, ERI1, EXOC2, EZH2, F10, F3,
F7, FADS1, FAH, FAIM, FAM20A, FAM221B, FAM227B, FAM228B, FAM53A, FANCC, FANCE, FANCM, FANK1, FASTKD4, FAT2, FBN2, FBXL13, FCRL3, FCRL5, FECH, FER1L5, FGD2, FGD3, FHOD1, FIGNL2,
FKBP7, FLT3, FMOD, FN1, FNDC1, FOXM1, FOXP3, FRG1, FUCA1, FUOM, FYCO1, GAB3, GABRQ, GALNT12, GBGT1, GBP1, GBP2, GBP3, GCGR, GEMIN4, GFER, GGH, GIMAP4, GINS1, GKAP1,
GLI2, GLRX2, GNB3, GORASP1, GPBAR1, GPR137, GPR83, GRM8, GRP, GRTP1, GSTM1, GSTM5, GUCY2D, GXYLT1, HACL2, HAS3, HAUS1, HDX, HEATR6, HECTD3, HEPH, HEPHL1, HHATL, HJURP, HMCN1,
HMGA2, HMMR, HOMER1, HPS5, HSD17B6, HSD17B8, HSPBAP1, HTR3A, HTR4, IBA57, IFFO1, IFIT1, IFIT1B, IFITM10, IFNA1, IFNA10, IFNA13, IFNA14, IFNA16, IFNA17, IFNA2, IFNA21, IFNA4, IFNA5, IFNA6,
IFNA7, IFNA8, IFT88, IGDCC4, IGLL1, IGLL5, IHO1, IL10RA, IL4I1, IL5, INPP5A, INPPL1, IRAK3, IRAK4, IRF5, IRF6, ITFG2, ITGA10, ITGA6, ITGAE, ITPRIPL1, JAML, KANK2, KANK4, KATNA1,
KCNG2, KCTD12, KDM3A, KDR, KIAA0825, KIF23, KLF3, KLHL1, KLHL32, KLK1, KPTN, KRT17, LACC1, LACTB2, LAD1, LAMA1, LAMB2, LARS2, LCA5L, LCN12, LIAS, LIMD1, LIMK2, LIN28B, LITAF,
LIX1L, LOXL3, LPAR6, LRCH1, LRRC69, LRRIQ3, LTBR, LY6G5C, MANBA, MANEA, MAP3K6, MAPK13, MAPKAPK3, MAT1A, MATN2, MBTD1, MCEE, MCM2, MCOLN3, MEPE, METTL16, METTL25B, MGAM, MICALL2, MIF4GD,
MIMS1, MIPEP, MIXL1, MKS1, MMAA, MMD2, MOB3C, MOCS1, MOSPD1, MOXD1, MPP3, MPV17L2, MPZL1, MRPL1, MRPL39, MRPL42, MRPS21, MS4A14, MST1R, MTFR2, MTHFD2, MTIF2, MTMR6, MTPAP, MUC4,
MYBPC3, MYCBPAP, MYLK, MYO19, MYO1A, MYO5B, MYO5C, MYO7A, MYOCD, MYOF, MYPN, NAA16, NAIP, NANP, NCAPH, NCKAP5L, NDUFA12, NDUFB2, NECTIN4, NEK3, NEK8, NETO2, NFE2L3, NFIA, NFKBIZ,
NID1, NIPAL4, NKD2, NLRP6, NOTCH2, NPR1, NR1I2, NR1I3, NRROS, NTAN1, NUBPL, NUDT12, NUDT13, NUDT8, NUGGC, NUP155, OASL, ODAD3, OGG1, OPLAH, ORC5, OSTC, OVOL1, OVOL2, P4HA3,
PAG1, PAN2, PAOX, PAPLN, PAPSS2, PARP11, PARP4, PARS2, PBX4, PCK1, PCSK1, PDSS1, PDYN, PDZD7, PECR, PGAP1, PGGHG, PHKA1, PHKB, PID1, PIGA, PIGP, PIGX, PIK3AP1, PIK3CD,
PIK3R5, PIWIL1, PLA2G4A, PLAG1, PLAUR, PLCD3, PLCD4, PLCG2, PLEK, PLGRKT, PLK1, PLVAP, PLXNB3, PMFBP1, PML, PMP2, PNP, POLR1E, POP5, PPEF1, PPIL6, PROP1, PRPF6, PRSS22, PRSS41,
PRSS55, PRTG, PSAT1, PTCD2, PTCH1, PTGS1, PTGS2, PTPN6, PTPN9, PTPRB, PTPRH, PTX4, RABL6, RACGAP1, RAD9A, RAI14, RAMP1, RASGEF1C, RASL11A, RASSF1, RBKS, RBL1, RBM44, RCC1, RCOR1,
RDH10, RFXANK, RGR, RGS22, RHBDD3, RHBDF1, RIIAD1, RMDN3, RMND1, RPA3, RPL7A, RPLP2, RPS4X, RRAS, RRP9, RSPH10B, RSPH10B2, RUNX2, SAAL1, SAYSD1, SBSN, SCGN, SCN7A, SDR42E1, SEC23IP,
SENP2, SERAC1, SERPINB13, SGMS2, SHBG, SHISA2, SHISA3, SHKBP1, SIDT2, SIGLEC1, SIGLEC24P, SIGLECL1, SIMC1, SINHCAF, SIPA1, SIX4, SLC12A3, SLC17A4, SLC19A2, SLC1A3, SLC22A13, SLC22A14, SLC25A17, SLC25A20, SLC25A30,
SLC25A35, SLC26A5, SLC26A6, SLC26A7, SLC27A6, SLC2A10, SLC31A2, SLC37A2, SLC43A1, SLC47A1, SLC47A2, SLC4A2, SLC52A1, SLC52A2, SLC5A10, SLC5A8, SLC7A9, SLC9B1, SLC9B2, SLFN5, SLX9, SMC5, SMIM3, SNCAIP, SNRNP48,
SNRPC, SNRPG, SNRPGP15, SNTG2, SNX11, SNX31, SNX32, SOX8, SP100, SPAG6, SPATA1, SPATA19, SPDL1, SPHK1, SPINK5, SPOCD1, SPON2, SRD5A2, SRPK1, SRPK3, SRPX2, SRR, SRSF6, ST7L, STAB2,
STARD9, STC2, STIL, STK10, STK3, STKLD1, STMND1, STRADA, STX8, STYK1, SULF2, SURF1, SURF2, SWAP70, SWT1, SYCP3, SYPL2, TANGO6, TBC1D8B, TBCEL, TBL1X, TBL1Y, TCAIM, TCAP, TCEANC2,
TCIRG1, TCN2, TCP11, TEDC1, TENT5A, TEP1, TERB1, TERF1, TGFA, TGFBR1, THEMIS2, TIMM10, TMBIM1, TMCO4, TMCO6, TMEM106C, TMEM129, TMEM135, TMEM143, TMEM17, TMEM186, TMEM202, TMEM82, TMEM87A, TMPRSS7,
TMTC4, TNC, TNFRSF1B, TNK1, TNNC1, TNNT1, TOP1MT, TOPBP1, TP53INP1, TPP1, TPTE, TPTE2, TRDN, TRHR, TRIM21, TRIM3, TRIM63, TRPM4, TRPM6, TRRAP, TSGA10, TSPAN15, TTC16, TTC23L, TTC27,
TTC38, TTLL3, TTLL4, TUBD1, TUBG2, TXLNG, TXNL4B, TYR, UACA, UBA7, UQCC3, USH1C, USP3, USP36, UTF1, VANGL2, VAT1, VAV2, VAV3, VHL, VIM, VPS28, VRK2, VWA3B, WDR3,
WDR54, WDR62, WDR93, WDSUB1, WFIKKN1, WNT9A, WRAP53, WRN, WSCD1, ZBTB32, ZFAND4, ZFP2, ZFP30, ZIK1, ZKSCAN7, ZMYND12, ZNF107, ZNF136, ZNF208, ZNF239, ZNF333, ZNF354B, ZNF420, ZNF45, ZNF454,
ZNF486, ZNF506, ZNF679, ZNF691, ZNF7, ZNF722, ZNF729, ZNF735, ZNF790, ZNF804B, ZNF852, ZNF91, ZNF99, ZSCAN4, ZUP1
